Organism: Danio rerio
Source: Gene Ontology annotations
Aspect: biological process
Evidence codes: IBA biological aspect of ancestor; IEA electronic annotation

Genes annotated directly (1):
- nudt1 (nudix (nucleoside diphosphate linked moiety X)-type motif 1): involved in, IEA; IBA

GO term: DNA protection
Any process in which DNA is protected from damage by, for example, oxidative stress.
Identifier: GO:0042262
Parent terms: is a DNA metabolic process; is a cellular response to stress
